# skeletal muscle (part 3 of 3)

Organism: Sus scrofa
Source: TISSUES (Jensen lab), experiments channel; confidence from 1 to 5
Aspect: BrendaTissueOBO
Further genes annotated only to more specific terms: 318

A usually voluntary muscle made up of elongated, multinucleated, transversely striated muscle fibers, having principally bony attachments.

Genes annotated directly: confidence 1, Array | confidence 2, FAANG, continued:
TFAM, NEDD8, STARD7, SNX9, ST6GALNAC4, MRPS24, IGFN1, UFD1, HP1BP3, UQCRFS1, NFKBIL1, SHISA2, SSR3, E2F4, DENND5A, AUP1, DARS1, DLST, TTC9, COL4A1, CCT5, GINM1, GRSF1, MAVS, FAM53B,
SARAF, LARP4B, BCKDK, TNIP1, RPRD1B, ITGB1BP1, LAPTM4B, NMD3, MRPL43, PDIA4, XPOT, LSM6, POLR3D, DENND4B, TFPT, RHOB, VPS37A, ACP1, COPS5, PRMT5, FBXW5, DVL1, PER1, RAB18, PSMC1,
TCP1, BRD7, HOXD8, UCP3, SAR1A, LOC102162486, CPT1B, THOC7, NRBP1, EFTUD2, PARK7, UBE3C, SEC62, GNPAT, EIF4A1, NFKBIA, RAE1, GMPR, CYB5R1, NTAN1, TAX1BP1, SDC2, MRPL38, RAPGEF1, CUX1,
P4HA2, PDIA6, ATG9A, ANAPC16, PIP5K1A, BMS1, SH3BGR, PPP6R1, DELE1, ZCCHC17, AP3S2, BSDC1, SESN1, MSH4, GSK3A, CHUK, CINP, LRRC20, GPX4, ACAT1, RCAN2, DNAJA3, CLPTM1, USP13, LOC100736566,
PGAM5, HDAC5, TXN, DDX1, NNT, EIF3D, MCFD2, WAC, TRIM55, UBXN4, LOC100737265, MGRN1, ACADS, KLHDC2, ACADVL, MIF4GD, PSME2, FBXW4, RALBP1, SYPL1, HIPK3, DDX21, CEBPD, GRK3, ACOT13,
ATP6V1F, LAMTOR4, STK25, FKBP4, ZNF706, APBB2, BRIX1, IAH1, LOC100738642, CLPX, MAPK6, SRSF10, GSTZ1, KATNA1, CAB39, BLMH, NIFK, NDUFAF3, DNAJC21, HUS1, NHERF2, ENSA, TADA3, CPEB4, P2RX5,
TOX4, KBTBD12, GOLGA4, ANO6, UBP1, GDI2, USP10, SHISA5, RASSF8, PPFIBP1, FMO1, HABP4, SUPT5H, ATG3, CEBPZ, TSLIG3A, ABHD4, POLR2B, MRPL3, GRB2, RANBP9, COMT, SLC41A1, DCTN5, UBE2N,
CLU, SF3A3, ARPC5L, BPNT2, PPP2R5A, UBE3A, MLLT3, VAMP3, NAPA, CACNB1, MRPL49, ETFRF1, TEAD4, HMGN4, ASB2, PAPOLA, STT3B, RABEP1, FAM120A, BTC, GOT1, CHCHD10, A0A286ZS34_PIG, CTSV, SNW1,
HIGD1A, RUSC2, PSME4, BLOC1S1, COX6B1, PSMD8, CTDSP2, ATP6V1E1, SAMD4B, EIF4E3, DOK5, NSFL1C, PTPN11, RNPS1, MYLK2, AMZ2, TMEM109, A0A5G2R9S5_PIG, LUC7L3, DYRK1B, METAP1, RHEB, SUCLG2, NEK9, XBP1,
ARL8B, TM9SF2, SLC25A36, PYGO1, WASHC5, IMMT, CCDC47, NRDC, NDUFA8, ANAPC11, PPP4R2, CPD, GALNT1, TXNDC12, MAP7D1, PDCD5, CCT3, MNAT1, FABP5, CHMP2A, SDF4, PABPN1, ANXA7, SNF8, FBXO32,
EIF5B, ERLEC1, PRNP, EMC8, ECI2, EIF2S1, C11orf1, DPCD, PRKAG1, SSB, M6PR, CYC1, DRG1, NONO, PREP, CDK2AP1, PSMD6, BCL2L13, ATP5F1E, EMG1, ARF5, RUVBL1, CCT2, WNK1, NDUFB2,
RETREG1, COPS2, HNRNPD, NDUFB1, LPGAT1, MRPL18, MRPS15, EIF3I, PLAAT3, PPTC7, RAB14, FOS, BUB3, ACADM, RGPD4, PKDCC, NDUFS2, TMBIM1, CYRIB, EIF3E, HINT1, ARIH2, VPS4A, HJV, TRIAP1,
GNAI2, MRPS18A, DNAJC10, ACSS1, STUB1, SPCS2, APOD, SPG7, RNF146, PDE8A, MGP, JPH2, CEBPG, SDF2, HSF2, COPZ1, HMGB1, PSME3, OXCT1, GNA12, NPEPPS, CASQ2, NDUFAF1, GCLM, DESI2,
RHOBTB3, CCT6A, DPT, PLIN2, RBM18, SEPTIN7, CENPV, DYNLL1, MGST3, TRIM63, PSMD3, A0A287ATV8_PIG, DNTTIP2, NCL, PPP1R15A, COPS8, SZRD1, RBM8A, EWSR1, ACBD3, PSMC2, DCAF8, SRP68, HNRNPAB, CHMP3,
CZIB, SLC25A44, ITGB1, MRPS11, ELOA, PLEKHB2, PCM1, MAPKAPK3, CUL5, ZNF24, HOMER2, ZMYND11, PPP2R2A, TTI2, RNF144B, RNF7, TWF2, SLMAP, RAMP1, ATOH8, OAT, UBQLN4, CHCHD2, CALCOCO2, WTAP,
KCTD2, MCU, SPRYD7, DLAT, PLA2G7, ATP2C1, FYTTD1, MTFR1L, BZW2, PTPN4, A0A287B4H3_PIG, TRMT2A, GPD2, CCT8, ZYX, ZRANB2, INPP5A, COPB2, SERP1, HECA, SOD2, MAX, GARS1, MAPK14, TPT1,
POLDIP2, OGA, CLEC3B, DGKD, SPPL2A, CTSZ, TRPC4AP, DLD, CNTF, TPPP3, ERH, MSS51, GTF2I, TUFM, SCNM1, PIGP, ANXA1, ERI3, MDM2, LNPK, DEF8, VLDLR, PDE4B, DHRS4, MPC2,
TM4SF1, ATP5MC3, AVEN, DST, CNOT7, SMARCD3, NFYC, RER1, ALKBH5, TAGLN2, MRPS21, CARM1, CCDC6, CHMP4B, ZBTB47, FITM1, RWDD4, LRRFIP2, GLRX5, PRSS23, ETFA, NUCB1, ABCF3, CLUH, ZEB1,
CHORDC1, RNF157, ARHGAP21, CRBN, FKBP5, DEK, NEURL1, RNF115, BOD1, NDUFA10, SRSF4, PPIL3, SYNCRIP, NUTF2, SLC16A1, H1-3, ACADL, ANK1, ANXA6, AMD1, WDR55, SORBS1, MEMO1, DYNC1LI1, PSME1,
COQ5, NCOR2, ARL2, STAU1, MICAL2, KTN1, USP28, BROX, ITGAV, NAP1L1, SS18L2, SLC43A2, MN1, PIGC, RAN, YPEL5, COX7A2L, THAP12, UBALD2, IER3IP1, VPS72, DYSF, MAFF, RAB1A, LIMS2,
FBXL5, LOC110255326, DNAJB2, HADHB, DGCR2, RETREG2, CST3, UBL5, MRPL14, STRN4, STYX, FOXJ3, TXN2, EMC3, PSMD12, LAMTOR1, HSP90B1, TIAL1, CIAO2B, HBS1L, SBDS, PCYT1A, GADD45G, GPBP1, TUBA8,
EFR3A, DNAJC7, PEA15, MICAL3, ANAPC13, NANOS1, PPIB, AARS1, DYRK2, NR3C1, DUSP3, UXS1, LDHD, MAP1LC3B, RNF5, DYNC1LI2, XPO1, KLF4, RALA, DCTN1, GID8, RRAGD, WDTC1, EIF4E, ARPC4,
TMEM259, USO1, SMARCA5, AHCY, MFAP5, PUF60, AHNAK, CTSC, ANKRD40, CDK9, BECN1, PDCL3, TRMT112, SLC9A2, AMFR, TGFB2, SMYD2, TRIM72, NMT1, CUL4B, RSL1D1, TXNL1, TMEM52, DHRS3, IARS1,
SEC24C, SCN4A, PPP3R1, NPEPL1, LGALS8, TOP1, NARS1, LRPPRC

Genes annotated directly: confidence 1, Array | confidence 0, FAANG (467):
PTGFRN, ZNF292, FAM168A, HHEX, TTYH2, CHD6, RNF139, PTPN14, TMED3, PDGFD, FCN2, KIF7, CILK1, OLFML2B, SLC4A4, NCS1, KALRN, NTRK2, CLDN1, RGS16, ZBP1, TBC1D5, PGAP1, PTGES, PDE5A,
CORO2B, ADCK5, METTL16, CD86, CRACD, TSKU, LPP, DPY19L3, TENT5C, TACC1, FNBP1, SEMA3B, INPP5J, SLC30A4, PHLPP1, ZNF521, KERA, PTPRS, TTLL5, GALK2, TMEM135, ADAMTS2, NOTCH4, BCL6B, CDC25B,
PARP16, SRGAP2, CCHCR1, EPC2, ZC3HAV1, ETV6, RAB30, KLHL22, COBLL1, RIN3, CARD10, CLPB, DOCK7, MALT1, CORO1C, BMP4, BLTP1, IREB2, SFRP2, CRAMP1, PELI2, HDAC4, F1RJS7_PIG, MFAP2, UNC5B,
ZFC3H1, ZNF70, GMFB, ZFPM2, SOX17, LOC100521688, PPP1R16B, TTYH3, BICC1, PCNX4, NUAK1, SSBP4, REV3L, TMEM39A, ZBTB38, RELT, CCL5, PLCE1, TLR4, SLC8A1, DAGLA, INSIG1, TTC31, VGLL3, SKP2,
HIP1, FAP, ATP2A3, MAP3K2, ABCA6, TYSND1, IRAK3, ITGB2, GTF2IRD1, AP5S1, KLF7, FBXL19, PGAP3, GPSM3, ZNF689, MANEA, CCDC88C, ATP8A1, LOX, ZNF217, RNF152, FUOM, MADD, TENT5A, SUFU,
SGCE, FRMD4B, NHSL1, SLC3A1, CDK20, RNF144A, TPCN1, MITF, MYO1D, PRKCE, MPPE1, CHST15, FAM174B, ACE, ACP5, ADCY1, DUSP12, LRIG2, ATXN3, ACVR2A, NUDCD1, ZNF565, CCSAP, USP45, F1RHI4_PIG,
SLC60A1, WRN, TOR3A, MRC1, PHC3, MFSD8, GLCCI1, MAP3K7, LPIN3, TTC39A, SLC1A3, PXMP4, FBP1, CACHD1, SLC35B4, ZNF800, TUSC1, CIART, PLXND1, EPG5, ZNF142, SOBP, SLC2A8, C8orf37, LOC100622780,
DHX37, ENPP4, F1S0K0_PIG, KCNQ4, SLC30A1, SPNS2, DCHS1, FXYD5, CHODL, UBTD2, SLC9A1, SLC33A2, GPER1, ZNF862, GLB1L, ZNF827, TGFBR1, AHR, PTPRE, GLYCTK, NUP214, RUNX1T1, PABPN1L, PEG3, INVS,
PRKCH, WDR59, PIK3C2A, A0A5G2QED1_PIG, GPX2, DEPDC5, SPRED1, ZMIZ2, RET, MPPED2, IKZF2, EBF2, DPP4, LRBA, LRCH1, SENP5, NUP205, OXR1, PUS10, SFXN5, SDK1, KCNMB1, MYO10, I3LKY7_PIG, MEOX1,
NCKAP5L, FLRT2, IRAG1, SULF2, FOXP4, CLMP, RECQL5, GNB1L, MAP1B, ATXN1L, MAN1A1, JARID2, ZFHX4, TNRC6B, ZDHHC17, SMO, MFNG, MGA, TCF7L2, PRMT2, DPF3, SYT12, SLC30A7, PAQR6, NAV1,
LXN, PARP4, SH3YL1, TMTC2, C1QTNF3, CAMKK2, PPWD1, XPNPEP3, PRKAA1, BAIAP2L2, CAPN5, GLIS2, LOC100522569, SNTB2, HEXD, MYO5A, CENPW, DMTF1, DHTKD1, CCDC71L, PHIP, TARBP1, ANKRD16, ISG15, CEP164,
LRRC8B, TP53BP1, SYTL2, SLC4A7, SLC2A12, SEMA6D, LOC100155572, NKD1, LUZP1, RECK, UGCG, PIM1, ATP23, RC3H2, ABCC5, DCP1B, BTAF1, POU6F1, NBEAL1, GALNS, KHDRBS3, SCLY, KIRREL1, SCRN2, A2M,
CHRNA1, EHMT2, JADE2, EXOSC6, PDGFRL, POM121C, DCAF17, PCDH7, ACP2, ADGRD1, GFRA1, LOC100515534, RIC3, CBL, MBP, LRRC32, BAIAP2, NT5DC2, ATRNL1, ANAPC1, S100A11, SLC22A17, THSD4, IL17B, ZDHHC6,
IFT172, I3LAX9_PIG, EDC4, DTNB, SLC38A9, VSTM4, RASAL2, FPGS, NOTCH2, SLC25A29, CCDC69, HIP1R, POT1, CDKN2A, MPHOSPH9, AOPEP, CUX2, ASAP2, SENP1, PRTFDC1, SZT2, PRR14L, MAPKBP1, XPC, ANKFY1,
FAM171A1, SUOX, SH3BP2, IKZF4, BCR, ADAMTS15, SIAE, ZNF385D, ITGA9, COL18A1, HMG20A, GPR137B, IQCE, RAB15, SNX7, ELN, HDAC1, F1S4M2_PIG, NIM1K, CDAN1, NUP210, SPRED2, SFXN3, SEC61A1, NOL12,
CENATAC, LYST, NTN1, PEX1, ZNF398, BRCA1, C14H12orf43, FRS2, TMEM175, IGF1R, CYB561, SMARCAD1, PAN3, TMEM41B, GUCY1A1, SNX30, HACE1, VSIG10, BACE2, PPIL4, ADGRA2, SFRP1, UST, FARP1, GAK,
AHI1, DIPK1A, LGALS9, P4HA3, NDST2, ROBO4, PARD3B, SPRY4, PCCA, TMEM254, TTC22, YIPF1, MTHFR, CHST3, SESN3, LRRC40, ASB7, NFATC2, FAM102A, FMNL2, RADIL, GPR180, MAP3K1, CMKLR1, PTBP2,
KIF13B, BMP6, AP5Z1, FGF6, PTPN13, ARHGEF17, NRM, RAB31, CHST2, TUSC3, ASCC2, WIPF1, SCAPER, ITGBL1, TMEM231, PXDN, USP40, CADM1, SIGIRR, SNX29, ACACA, TTC28, P3H3, ZNF346, QDPR,
C1orf53, PLXDC1, NAGA, MTHFD2L, RNF41, PCDH17, STK35, SMCP, PSAT1, ALDH1L2, CEBPA, ZNF516, FBXO6, PHLDA1, DENND1A, PAN2, BACH2

Genes annotated directly: confidence 0, Array | confidence 2, FAANG (303):
A0A287AW63_PIG, AAMDC, ABCF1, ACBD5, ADI1, ADSS1, AK2, AKIRIN2, AKT2, ALDH3A2, ANKRD33B, APIP, ARGLU1, ARPC3, ASB8, ASNSD1, ATF5, ATP5ME, ATP5MG, ATP6V1C1, B4GALT2, BAG1, BBLN, BCAM, BCAP29,
BCCIP, BOLA1, BUD23, C20orf27, C6H19orf33, C6orf62, CAPRIN1, CAPZA1, CCDC59, CCNYL1, CD2BP2, CD44, CDC37L1, CDKN3, CHMP1A, CHMP6, CIB1, CMAS, COL4A2, COMMD3, COPS9, COX7A2, CREB3, CRLS1, CSNK1G2,
CUEDC1, CYB5A, CYB5R3, DAZAP1, DDRGK1, DDX23, DNPEP, DPF2, DUS1L, DUSP26, DUSP29, DYM, DYNC1I2, ECHS1, EGLN2, EIF2AK1, EIF2B2, EIF3M, EIF4E2, ELMOD3, F1SMF9_PIG, FASTK, FBXO22, FBXO31, FECH,
FLAD1, FNTB, FRG1, GLRX3, GMPS, GNL3, GOLGA2, GON7, GPAT3, GPATCH4, GPD1L, GRHPR, GTF2B, HAT1, HEXIM1, HINT3, HMCES, HMGCL, HMGN3, HMOX2, HSF1, HSPH1, HYPK, ICMT, IGFBP2,
IMP3, ING1, INO80C, INPP5F, JMJD6, JUNB, KIAA0513, KLHL38, LAMP1, LETM1, LGALS3, LLPH, LMNA, LOC100157391, LOC100513863, LOC100520401, LOC100522130, LSM2, LSM3, LTBR, LYRM1, MAFK, MANF, MAST2, ME3,
MED10, MED4, MED7, MED8, METRNL, MIF, MKRN1, MLX, MOB4, MRPL22, MRPL28, MRPL46, MRPS18B, MRPS25, MRPS34, MRPS5, MRPS6, MRPS7, MSRB1, MVP, NAA38, NDFIP1, NDRG2, NDUFB5, NDUFS5,
NENF, NKIRAS1, NME2, NMRAL1, NOLC1, NOP2, NOPCHAP1, NPLOC4, NR1H2, NSUN2, NTMT1, NTPCR, NUB1, NUDC, NUDCD3, NXT1, OAZ2, OSGIN2, PAK1IP1, PAM16, PBXIP1, PCNP, PDCD4, PELO, PFDN2,
PFDN6, PLAA, PLCL2, PLGRKT, PNO1, PNPLA8, POLG, POLR1D, POLR2H, PPM1G, PPP2R3A, PPP5C, PRKAG2, PSMA5, PSMC6, PSMD14, PSMG4, PTGES3, PTOV1, RABAC1, RABL6, RAF1, RANBP3, RBM42, RHOA,
RNASEH1, RNF114, RPAP3, RPL26L1, RPL27A, RPL3, RPP25L, RPS15, RPS19, RRAGC, RSRC1, RTF2, RTRAF, RUFY3, RWDD1, S100A10, SAP30L, SCAND1, SCCPDH, SDHD, SEC11C, SEC61B, SF3B6, SH3BP5, SH3BP5L,
SLC20A2, SLC22A16, SLC25A20, SLC25A28, SLC25A34, SLC35F5, SLPI, SMARCE1, SMN1, SNRPA1, SNRPC, SNRPE, SNX21, SPCS1, SPCS3, SPR, SRP54, SRSF9, SSRP1, SSU72, STIP1, STOML2, SUGT1, SUMO3, SUPT6H,
SYF2, TACC2, TAF10, TAF11, TAF12, TAF13, TANGO2, TARDBP, TARS1, TBC1D17, TBCB, TERF2IP, TEX2, THAP7, TMCO1, TMED5, TMEM126B, TMEM140, TMEM38B, TNFRSF1A, TOMM40, TPRG1L, TRAF2, TRAFD1, TRAPPC13,
TRNAU1AP, TSR3, TTLL12, TXNL4A, UACA, UBE2O, UBE2V1, UBXN2A, UFC1, ULK2, USF2, USP47, USP5, UTP3, VAMP2, VGLL2, VTI1B, WASHC1, WBP2, WDR77, WIPF3, WIPI1, ZBTB18, ZFAND2A, ZNF134,
ZNF277, ZNF385B, ZPR1

Genes annotated directly: confidence 0, Array; FAANG (664):
KRT8, EFCAB7, SLC9A9, ZNF512, ZNF250, TRIM21, DOCK4, LIMK2, IL15, LOC100519177, LCP1, IFFO1, MXD1, CAPRIN2, MDFIC, INPP5K, MYCBP2, GMPR2, SIPA1L1, SLC49A3, CHAC1, SLIT3, SLC36A1, FIBIN, WDCP,
CEP170B, FHL2, LRRC8C, CTNS, IFT122, TTPAL, HMCN2, SCUBE2, SLC19A1, ZNF438, PEX6, ADAMTS19, RACGAP1, CASP10, TBC1D2B, ALG6, TMEM139, ADA, MOCS1, FMO2, QPCT, ANKS1A, INTS2, HSPB9, DACT1,
MYRIP, EVI2B, PDCL, ANGPT2, CEP89, HOXB2, TRMT13, NR2F1, RGS4, SP110, GDF11, PHYHD1, PEX11A, FGD5, GARIN1A, RASA2, CXCR4, SCAMP5, CLIP3, CARS2, PLEKHG3, PRSS53, SORD, CEP104, TLL2,
KIFC3, NRIP2, AFG2B, EVI5, TUBGCP4, RBP1, SLC6A6, STXBP1, DACH1, POGLUT1, ZNF335, N4BP2, K7GSB8_PIG, NAGLU, MGAT3, ADAR, CXCL16, EIF2AK3, PFKFB4, ZNF174, NUP42, NFKBIE, ISM1, TYMS, SCARF2,
COMMD8, STRADA, CTTNBP2, TAF4B, HOXA3, LGI1, TMTC4, REXO5, ING3, MIS18BP1, NAGPA, ABCB1, ZNF576, GMCL1, TMEM8B, EGFLAM, VPS37D, ST3GAL5, PIP4P1, G2E3, PLD2, MAP3K21, LOC100152206, ABCA1, PDSS1,
SLC25A22, TMEM170A, KCTD11, GEM, DARS2, IRAK2, SERPINB8, RTN4IP1, PLCD3, CBX4, MARK1, LRP12, TMEM154, CALHM2, WDR37, LRFN3, SPG11, ATP8B2, SLC30A3, TMEM260, IGF2BP2, SPHK1, ELAC1, CEP97, TCF15,
FAM114A1, GNB5, EXTL2, SIM1, TP53I13, CD68, CCDC82, SLC45A4, NCAPD2, PIKFYVE, SFTPC, NPAS2, ARHGAP12, BRAT1, LYN, C1GALT1, CD200R1, TRIM25, OCIAD2, ZNRF2, CYP51A1, A0A5G2RHI4_PIG, ZNF79, GPX7, C2CD2,
CHRDL2, RFC5, F1S1S3_PIG, MYD88, HSDL1, AGTPBP1, RSAD2, CDK14, ABHD6, XPR1, TMEM63A, WFIKKN2, CCL24, PLAUR, CSKMT, NKG7, FAM180A, PGM2, MYO6, CCDC137, GGT7, STING1, RHBDD1, GDAP2, CLASRP,
SDC3, CLIP2, C1QTNF7, EPHA2, LRP2, ZCCHC4, KDM6B, SACS, I3L9Z6_PIG, ABL2, SELL, SMAD9, TCHP, CCDC121, CCDC14, TESK2, SATB1, MIGA1, PTCH1, SLC35E2, WASF3, GFOD1, HEATR5B, RDH11, LOC100525350,
NEK1, FAM43A, BOLL, LRRC30, CHD1L, REEP6, ATP6V1G2, LRR1, RAD18, CDON, GARIN5A, CRPPA, DDX51, PLCL1, ELOVL1, ACAT2, PAPOLG, GRIK2, HEY2, PBX3, MGAT4A, CCN3, MPP7, TRIM35, SKA3,
MAN1C1, TRMT10B, SLC52A2, IKBIP, PTK2B, RAD54L2, TBC1D31, SYBU, GAS7, TRIM62, NMNAT2, COX18, ARHGEF25, EIF2AK2, DGKE, GON4L, HOXD4, PARP11, ATP1B2, PTPRC, RAD51B, GATM, ADARB1, RGS7, NCF4,
AXIN2, SEMA6A, PRDM15, SLC39A11, CLCN6, C8G, CADM4, SERAC1, TMEM192, VAT1L, CEP43, S100A14, ALDH18A1, SLC16A7, NME7, DUSP4, STIM2, PITPNM3, MICU3, ZNF366, GNL1, SLC75A1, ENOSF1, PIDD1, PHF7,
GDAP1, B3GALT1, DIP2B, HHIPL1, MMRN1, KIF24, DCUN1D4, STXBP5, LHX6, FBXW8, TMCC2, SERPINA3-2, CP, CHST12, MYPOP, EML3, PRRG2, SCLT1, ABCA3, FAM53C, PER2, GNAZ, SLC35H1, ZSWIM6, SNAP91,
MTF2, AGMO, CCDC88A, PIAS3, LRSAM1, NDOR1, PRKD2, ZNF18, SETDB1, TJAP1, STYXL1, ALKBH2, TMOD2, FRMD8, PARS2, P3H4, CYP27A1, PYROXD1, SHPRH, TTR, GGT5, STARD13, HEPACAM2, CASP9, SDCCAG8,
FST, LOC100515551, METTL4, ADIG, NEIL1, SALL2, TMEM178A, RGS10, ABAT, RBPMS2, BLTP3B, TAMALIN, DNM1, GSDMD, SLC12A7, ADAT1, ALDH1A3, ZNF213, LCORL, DENND2A, LEMD3, THSD1, ZWILCH, CD3G, CAB39L,
PHLDA2, BPHL, BMPER, ID4, USP54, ALG14, HLX, SLC38A6, TMEM266, SH2D3C, DGKA, TM4SF18, FLVCR1, SMARCC2, ACAD10, ATXN7L1, HAUS6, IGSF8, TENT5B, METTL24, ZKSCAN8, LPCAT1, C1orf56, DNAJC16, GGACT,
REL, A0A5G2QE41_PIG, TBPL1, SGMS2, THG1L, PLCG1, LRRK2, HOXA4, NCALD, IGSF9B, ZFP30, A0A287A7T3_PIG, CDK3, STEAP4, TPX2, GATA2, SHE, ATP10D, GPATCH2, MX2, SLC35D1, USP6NL, NSF, CARMIL1, NQO2,
ST6GAL1, LIPT2, SLC26A2, SLC17A5, KLHL5, ADORA3, KATNIP, TAF1C, CA2, LBX1, CATSPER2, FBXL6, MICALL1, CLMB, SRC, ZNF34, KCTD12, S1PR3, TTBK2, GTF3A, PREX2, IFFO2, LOC100737113, MNDA, HAUS5,
PDGFA, SLC67A2, TIPIN, NSL1, AURKA, GNLY, ENTR1, ALDH16A1, DNAJC12, RAPGEF4, CCDC92, SCO2, DSTYK, CNTROB, BICRA, SLC25A16, LPCAT2, DCLRE1A, MAD2L2, ITGA11, DTX3L, TMEM51, TAF6L, KDM4C, CEP295,
PLK4, FLYWCH1, PLEKHA5, SUN1, SLC39A8, FBXO4, LTBP2, ADPRH, MRE11, AGA, FGR, AASS, TRAF7, SPP1, ZNF572, FAM234B, PRMT9, SULF1, ASPA, CCDC102A, HYAL1, MOV10, ATG4C, DYRK3, SNX33,
TRIM65, LMBR1, MDN1, ADAP2, RNF135, PPL, CYB561D1, EMILIN1, EXOC3L2, OTULINL, VPS13B, VRK1, CTNNBIP1, NECTIN3, TIMP4, SERPINB9, ENTREP3, SAMTOR, RASL11B, RERG, MVK, PAICS, CDK2, NOCT, AACS,
PDE1C, GK5, SLC8B1, MCM9, ITGB3, RPUSD1, ASTE1, CCN5, MFSD6, STEAP3, FAS, TMEM44, GM2A, ADAP1, MOB3C, TMEM42, TOR2A, VARS2, MAGI1, ZDHHC14, MTMR11, MPZ, HS3ST5, AFG1L, TFPI,
CPSF4, CLSPN, BCAS4, PLA1A, GCC1, SFRP5, IL34, ATP10A, KBTBD7, ZMAT3, JADE1, SPATA20, CACNB3, PTH1R, VIT, MMP11, CHRD, GAREM1, MAST4, DIO2, STK10, ZNF662, UBA6, OGFOD2, AKAP7,
STAMBPL1, IL22RA1, CLEC1A, NAAA, POMT1, HSD17B7, KBTBD3, RHBDF2, NELFA, WDR76, IFI44, ADCY4, CEP290, A0A287AP59_PIG, LOC102161654, SYDE2, ATXN7L2, KHNYN, DNAJC27, SRD5A1, WDR11, CYP2U1, NT5E, CGNL1, PTPRJ,
MATN2, PENK, SGF29, RWDD2A, TBX18, LOC100517129, DLL4, KLHL33, FNDC4, GRAMD1B, SYNJ1, PPP1R3D, METTL25B, DOLPP1, SLC46A3, HEY1, ZNF23, NUDT17, FKBP14, ODAD4, ARHGAP23, CGREF1, CAMK2N1, RASGRP3, TANC1,
EXD2, FUT1, MSX1, CLCN1, GALNT16, TTC39C, GAN, PERP, DAP3, PLK3, TLE1, EPHB4, ICE2, PCGF6, PML, TMEM177, MEIS3, C2orf88, DEPP1, SRBD1, DDX55, ERO1B, CSNK1G1, SPATA3, OBI1,
CLN8, RAB34, TBC1D10A, SPOCK2, SPATA2L, HECTD4, SLC35B3, SIRT7, PRKDC, MSTN, BAALC, ZNF684, SETDB2, HLTF

Genes annotated directly: confidence 2, FAANG (400):
A0A286ZMY0_PIG, A0A287BKE9_PIG, A0A480K168_PIG, A0A5G2R9C4_PIG, A0A5G2RNA6_PIG, ABHD17A, AK3, AKAP8L, AMPD3, ANO5, AP2S1, API5, ARL5A, ART3, ATP5F1D, AZIN1, BAP1, BLOC1S6, BORCS7, BTBD2, BUD31, C11orf68, C16orf91, C18orf21, C19orf47,
C2H11orf58, C6H1orf50, C9orf78, CACNA1S, CACYBP, CALR, CAMK2A, CANX, CAPN1, CAPNS1, CAST, CASTOR2, CAT, CCDC124, CCZ1, CD151, CDADC1, CDC37, CDV3, CERT1, CFAP298, CFD, CHTOP, CIPC, CIRSR,
CISD2, CLTB, CNN1, COPE, COQ10A, COX19, COX6A2, COX8A, CRY2, CS, CSE1L, CSNK1A1, CSRP1, CST6, CTNNA1, CWC15, CYSTM1, DBI, DCAF5, DCTN6, DDB1, DEAF1, DHPS, DIAPH1, DNAJB6,
DNAJC19, DNM2, DRAP1, DSTN, DUT, ECSIT, EHBP1L1, EIF2S2, EIF3G, ELAVL1, ELOC, ERBIN, ESRRA, ETF1, F1RWB7_PIG, F1SHL4_PIG, FAM162A, FAM174A, FAM32A, FBL, FEM1A, FHOD1, FKBP2, FKBP8, FN3K,
FNTA, FOLR1, FTSJ3, G3BP2, GADD45GIP1, GATAD2A, GATD3, GDE1, GET3, GKAP1, GLRX, GRK2, GRPEL1, GTF2F2, H1-0, H2BC5, HAGH, HBEGF, HERPUD1, HIKESHI, HK2, HMGN2, HNRNPA0, HNRNPA3, HNRNPH2,
HNRNPM, HNRNPR, HNRNPUL2, HOMER1, HOMER3, HOXC10, HSBP1, HSPA4, HSPB3, HTATIP2, IFITM1, ILF2, ILF3, IMMP1L, IPO7, IRX3, ISCU, KAT2B, KHSRP, KIAA1217, KLC1, KLC2, KLHL30, KMT5A, KPNA1,
KXD1, LACTB, LAP3, LARGE1, LARS1, LDHB-2, LMAN2, LOC100157017, LOC100514912, LOC100516527, LOC100521680, LOC100525346, LOC100621287, LOC100624077, LOC100624559, LOC100737981, LOC100738822, LOC102163533, LOC102164641, LRRC42, LSM5, LSM7, LYSMD2, MACROD1, MACROH2A1,
MAP2K2, MAP2K7, MAP4, MAPK9, MAPKAP1, MAPRE3, MARCHF2, MARCHF7, MARK3, MAT2A, MAT2B, MATR3, MBD3, MEF2C, METTL21C, MFF, MFSD1, MGAT1, MICOS10, MICOS13, MIDN, MIX23, MKNK2, MRPL11, MRPL15,
MRPL16, MRPL24, MRPL30, MRPL40, MRPL42, MRPL55, MRPS28, MRPS33, MRPS9, MRTO4, MTCH2, MTX2, MUL1, MYH13, MYOG, MYOM3, MYPN, NAA20, NAP1L4, NDUFA11, NDUFA13, NDUFA2, NDUFAF4, NDUFB10, NDUFB3,
NDUFB7, NDUFS3, NDUFV1, NFATC3, NFIL3, NFIX, NFKBIB, NFU1, NHP2, NSA2, NUDT15, OBSCN, ODC1, OSER1, OTUB1, PACSIN3, PAIP1, PAIP2, PALLD, PAM, PARD3, PATL1, PCBD2, PDCD10, PDHB,
PDHX, PDLIM1, PET100, PFDN5, PHAX, PHC2, PIK3CA, PINK1, PITHD1, PLAAT1, POLR2E, POLR2K, POMGNT1, PPID, PPP1CA, PPP1R14B, PPP2CA, PRADC1, PRDX2, PRDX5, PRDX6, PRELID1, PRKACA, PRMT7, PROB1,
PRPF19, PSMA1, PSMA2, PSMC3, PSMD13, PSMD4, PTGR2, PTPA, PTS, RAB11B, RAB28, RABGAP1, RAD23A, RAP1A, RBBP4, RBIS, REEP5, REX1BD, RFXANK, RHOC, RHOG, RNASEH2C, RNASEK, RNF14, RNF19B,
RNMT, RORC, RPF1, RPIA, RPL15, RPL18, RPL18A, RPL22L1, RPN2, RPS13, RTN4, SAFB, SAMD4A, SAMM50, SARNP, SBK2, SDHAF2, SDHC, SEC13, SEC61G, SELENOK, SELENOS, SENP6, SEPTIN8, SERPING1,
SF3B2, SGTA, SIRT2, SLC25A39, SLC25A46, SLC44A2, SMIM7, SNAPIN, SNRNP27, SNRNP70, SNRPD3, SNRPF, SSBP2, STK11, STMN1, STRAP, STRN3, TAF1D, TAF7, TALDO1, TBCA, TCEA3, TECR, TECRL, TGIF1,
THUMPD1, TIMM44, TMA16, TMED7, TMED9, TMEM258, TMEM50A, TMX2, TNP1, TOMM6, TPM4, TPRKB, TRAPPC5, TRIP10, TRIR, TRMT1L, TSG101, TSPAN17, TUBA1A, TXNDC17, TXNDC9, UBAP1, UBC, UBE2E2, UBE2I,
UBE2J2, UBE2V2, UBQLN1, UBXN6, UCHL1, UQCC1, UQCC3, UQCRQ, URI1, USP14, VEGFB, WASHC3, WDR83OS, WRNIP1, YARS1, YIF1A, YKT6, YPEL3, YTHDF2, ZC3H11A, ZDHHC5, ZFAND6, ZNF146, ZNF32, ZNF768

Genes annotated directly: confidence 2, Array | confidence 1, FAANG (210):
TNKS2, SIK3, SLK, HIPK1, NRP1, ZNF652, FRYL, TNFRSF1B, HSD17B4, DLG5, CHP1, ACLY, PRRX1, PKN2, STT3A, LGALSL, PIK3C3, EBF1, PXK, MICU2, ARRDC4, PDP1, CEP85, FBXL20, FHOD3,
DEGS1, CAPZA2, FBN1, ATXN2, FBXO21, ARID2, MYOF, CYBRD1, ATXN1, NFIB, ELOVL5, NXN, BCL7C, CDC42EP3, RFX7, ATF7IP, UCHL5, COL5A2, THBS1, NISCH, PRRX2, TUT4, ANKRD52, NCOA6, EXOC1,
FZD4, ASB15, NR4A1, JOSD1, RTN3, CFLAR, RALGAPB, IGF1, PPP1R12A, NCOA1, ACY1, SNTB1, CDIPT, DCAF7, UBR4, LPCAT3, EGF, IDE, RPRD2, GET4, ZBTB44, POPDC2, ANKRD17, C16orf72, GNA13,
LMO7, FOXO1, RAPH1, FHIP2A, FAXC, ABCC9, LIFR, CCDC25, IPO13, TRAK1, NR4A3, HIF1A, KCNQ5, RCSD1, COL5A1, CLINT1, DIMT1, PICALM, NIBAN1, SOS2, DAB2, PPIE, LCLAT1, CCDC80, AGFG1,
SLC37A4, LOC100519675, TET2, NUFIP2, NEO1, EXOSC7, ADD3, GLG1, ARFGAP3, BMPR1A, BIRC6, LIX1L, CLOCK, SLA-DRB1, FYN, MED13, CRIM1, UTRN, DAG1, VEGFA, KLF5, FNDC3B, CACUL1, EMC4, CD9,
DDIT3, MPZL1, PRRC2C, JMJD1C, ANTXR1, PRKCA, PRKCQ, UBE2K, RHBDD2, GPCPD1, CD47, ITM2C, PHF20L1, CREB5, CCN2, LGMN, ENPP1, HOOK3, ATF6B, COPA, EXOC2, DBNDD2, RORA, ARL6IP6, NAXE,
SEMA3C, ACTN4, EI24, KMT2E, NRAS, FAF1, NID1, BRAF, FEM1B, DYRK1A, ACVR2B, ANGPTL2, STIM1, ATAT1, BCAT2, SGCD, FMOD, CNIH4, KIFBP, PVALB, DDOST, SYNGR1, EXOC4, MACF1, MKLN1,
KMT2A, GAB1, PRELP, CDH13, GJA1, PFKFB3, SLC38A2, RTF1, TAOK1, OGN, PPT2, PCOLCE, IRS1, MSRB3, TRIOBP, TTC7B, BNIP3L, ZBTB17, ADNP, SURF4, AGT, TMEM141, ACOX1, MED13L, A0A287BDP1_PIG,
FRZB, CIDEC, CCNH, EMP2, SERPINE1, SLC16A10, MYLK4, LENG8, SLA-DMA, ERP44

Genes annotated directly: confidence 3, Array; FAANG (37):
- ACTA1 (actin alpha 1, skeletal muscle)
- ACTC1 (actin alpha cardiac muscle 1)
- ACTN2 (actinin alpha 2)
- ATP2A1 (ATPase sarcoplasmic/endoplasmic reticulum Ca2+ transporting 1)
- ATP5F1B (ATP synthase F1 subunit beta)
- BIN1 (bridging integrator 1)
- CASQ1 (calsequestrin 1)
- CKM (creatine kinase, M-type)
- COX2 (cytochrome c oxidase subunit II)
- CYTB (cytochrome b)
- EEF1A1 (eukaryotic translation elongation factor 1 alpha 1)
- ENO3 (enolase 3)
- GAPDH (glyceraldehyde-3-phosphate dehydrogenase)
- GNAS (GNAS complex locus)
- IDH2 (isocitrate dehydrogenase (NADP(+)) 2)
- MYBPC1 (myosin binding protein C1)
- MYBPC2 (myosin binding protein C2)
- MYH8 (myosin heavy chain 8)
- MYL1 (myosin light chain 1)
- ND1 (NADH dehydrogenase subunit 1)
- ND2 (NADH dehydrogenase subunit 2)
- ND3 (NADH dehydrogenase subunit 3)
- ND4 (NADH dehydrogenase subunit 4)
- ND4L (NADH dehydrogenase subunit 4L)
- ND5 (NADH dehydrogenase subunit 5)
- NEB (nebulin)
- NRAP (nebulin related anchoring protein)
- PGAM2 (phosphoglycerate mutase 2)
- PGM1 (phosphoglucomutase 1)
- PKM (pyruvate kinase M1/2)
- RPS3 (ribosomal protein S3)
- SLC25A4 (solute carrier family 25 member 4)
- TNNC2 (troponin C2, fast skeletal type)
- TPI1 (triosephosphate isomerase 1)
- TPM1 (tropomyosin 1)
- TPM2 (tropomyosin 2)
- YBX3 (Y-box binding protein 3)

Genes annotated directly: confidence 2, Array | confidence 0, FAANG (43):
ALG11, FRY, BAZ2B, ARVCF, ABI3BP, SCD, A0A287B6B5_PIG, UBAP2L, CCND2, PIK3R1, TMEM45A, PPARG, VEZF1, TRARG1, CHPF2, FKBP10, FRRS1, SERTAD2, CSTF2T, PLCB4, ALG10, FRMD6, CDC45, CCNT2, ADAMTS20,
ATP5MC2, SCD5, RPSA, PRDM2, TET1, ANK2, SLC2A3, RNF150, EBF3, KY, POLH, PLIN1, LPAR1, IGFBP5, UBN2, ATP11B, DDR2, GADL1

Genes annotated directly: confidence 3, Array | confidence 2, FAANG (28):
HSPA8, TRDN, LUM, AGL, MYH1, KLHL31, GPI, LDB3, SPARC, SYPL2, TMBIM6, MDH2, DDX39B, CMYA5, TMEM9B, TEAD1, ACTB, ATP5MC1, JAK1, CAPN3, CFL1, TBX15, FKBP1A, COL6A1, OLA1,
BAG6, SDHB, NACA

Genes annotated directly: confidence 2, Array (83):
- A0A287AG00_PIG
- ABCB7 (ATP binding cassette subfamily B member 7)
- AGER (advanced glycosylation end-product specific receptor)
- AMOT (angiomotin)
- ARAF (A-Raf proto-oncogene, serine/threonine kinase)
- ARHGEF6 (Rac/Cdc42 guanine nucleotide exchange factor 6)
- ARHGEF9 (Cdc42 guanine nucleotide exchange factor 9)
- ASIC1 (acid sensing ion channel subunit 1)
- ATP1B4 (ATPase Na+/K+ transporting family member beta 4)
- ATRX (ATRX chromatin remodeler)
- BGN (biglycan)
- C1QTNF6 (C1q and TNF related 6)
- CAPN6 (calpain 6)
- CAVIN4 (caveolae associated protein 4)
- CDK16 (cyclin dependent kinase 16)
- CHRDL1 (chordin like 1)
- CNGB1 (cyclic nucleotide gated channel subunit beta 1)
- DNASE1L1 (deoxyribonuclease 1 like 1)
- EYA1 (EYA transcriptional coactivator and phosphatase 1)
- FRAS1 (Fraser extracellular matrix complex subunit 1)
- FUNDC2 (FUN14 domain containing 2)
- GABARAP (GABA type A receptor-associated protein)
- GGN (gametogenetin)
- GPM6B (glycoprotein M6B)
- GSC2 (goosecoid homeobox 2)
- HACD2 (3-hydroxyacyl-CoA dehydratase 2)
- HECTD2 (HECT domain E3 ubiquitin protein ligase 2)
- HIF1AN (hypoxia inducible factor 1 subunit alpha inhibitor)
- HUWE1 (HECT, UBA and WWE domain containing E3 ubiquitin protein ligase 1)
- I3LBH4_PIG
- IDH3G (isocitrate dehydrogenase (NAD(+)) 3 non-catalytic subunit gamma)
- IDS (iduronate 2-sulfatase)
- IGBP1 (immunoglobulin binding protein 1)
- IKZF3 (IKAROS family zinc finger 3)
- KANK4 (KN motif and ankyrin repeat domains 4)
- LOC100154071
- LOC100158121-2
- LOC100515554 (olfactory receptor 12D1-like)
- LOC100621389-5
- LOC100739719
- LOC102164863 (keratin, high-sulfur matrix protein, B2D)
- MAB21L3 (mab-21 like 3)
- MIR328 (microRNA mir-328)
- MIR370 (microRNA mir-370)
- MIR574 (microRNA mir-574)
- MSL3 (MSL complex subunit 3)
- MSN (moesin)
- MTCL2 (microtubule crosslinking factor 2)
- NUDT7 (nudix hydrolase 7)
- OTUD5 (OTU deubiquitinase 5)
- PCK1 (phosphoenolpyruvate carboxykinase 1)
- PHKA1 (phosphorylase kinase regulatory subunit alpha 1)
- PLP2 (proteolipid protein 2)
- PLS3 (plastin 3)
- POSTN (periostin)
- PRIMA1 (proline rich membrane anchor 1)
- RBMX (RNA binding motif protein X-linked)
- RPS4X (ribosomal protein S4 X-linked)
- RPS6KA3 (ribosomal protein S6 kinase A3)
- SAT1 (spermidine/spermine N1-acetyltransferase 1)
- SEMA5A (semaphorin 5A)
- SETBP1 (SET binding protein 1)
- SLC25A35 (solute carrier family 25 member 35)
- SLC2A4 (solute carrier family 2 member 4)
- SLC31A1 (solute carrier family 31 member 1)
- SLC6A8 (solute carrier family 6 member 8)
- SMPX (small muscle protein X-linked)
- SPRY1 (sprouty RTK signaling antagonist 1)
- ssc-miR-150
- ssc-miR-181d-5p
- ssc-miR-202-5p
- ssc-miR-499-5p
- TAF9B (TATA-box binding protein associated factor 9b)
- TLR3 (toll like receptor 3)
- TMEM47 (transmembrane protein 47)
- TMSB4X (thymosin beta 4 X-linked)
- TSC22D3 (TSC22 domain family member 3)
- TTBK1 (tau tubulin kinase 1)
- UBA1 (ubiquitin like modifier activating enzyme 1)
- USP22 (ubiquitin specific peptidase 22)
- USP9X (ubiquitin specific peptidase 9 X-linked)
- ZAR1 (zygote arrest 1)
- ZBTB20 (zinc finger and BTB domain containing 20)

Genes annotated directly: confidence 1, Array | confidence 3, FAANG (45):
- RPS2 (ribosomal protein S2)
- LGALS1 (galectin 1)
- RPL13A (ribosomal protein L13a)
- RPS18 (ribosomal protein S18)
- NDUFA3 (NADH:ubiquinone oxidoreductase subunit A3)
- TNNT1 (troponin T1, slow skeletal type)
- PFKM (phosphofructokinase, muscle)
- COX17 (cytochrome c oxidase copper chaperone COX17)
- RPL21 (ribosomal protein L21)
- MYF6 (myogenic factor 6)
- A0A5G2QBT0_PIG
- CFL2 (cofilin 2)
- NOP10 (NOP10 ribonucleoprotein)
- CD63 (CD63 molecule)
- RPS27 (ribosomal protein S27)
- TNNC1 (troponin C1, slow skeletal and cardiac type)
- PPIA (peptidylprolyl isomerase A)
- COX5B (cytochrome c oxidase subunit 5B)
- DNAJA1 (DnaJ heat shock protein family (Hsp40) member A1)
- VDAC1 (voltage dependent anion channel 1)
- NDUFB9 (NADH:ubiquinone oxidoreductase subunit B9)
- FKBP3 (FKBP prolyl isomerase 3)
- NDUFB4 (NADH:ubiquinone oxidoreductase subunit B4)
- RPLP1 (ribosomal protein lateral stalk subunit P1)
- HSPE1 (heat shock protein family E (Hsp10) member 1)
- ATP5PO (ATP synthase peripheral stalk subunit OSCP)
- RPS7 (ribosomal protein S7)
- EEF2 (eukaryotic translation elongation factor 2)
- HSP90AA1 (heat shock protein 90 alpha family class A member 1)
- DNAJB4 (DnaJ heat shock protein family (Hsp40) member B4)
- RCAN1 (regulator of calcineurin 1)
- ND6 (NADH dehydrogenase subunit 6)
- SEM1 (SEM1, 26S proteasome complex subunit)
- RPL14 (ribosomal protein L14)
- LOC100524873
- LOC100153598
- RPS8 (ribosomal protein S8)
- RPS9 (ribosomal protein S9)
- MYL3 (myosin light chain 3)
- RPL24 (ribosomal protein L24)
- YBX1 (Y-box binding protein 1)
- KLHL40 (kelch like family member 40)
- RPL7 (ribosomal protein L7)
- RPS25 (ribosomal protein S25)
- LMCD1 (LIM and cysteine rich domains 1)

Genes annotated directly: confidence 2, Array | confidence 3, FAANG (71):
- A0A286ZUD7_PIG
- ABRA (actin binding Rho activating protein)
- ANKRD1 (ankyrin repeat domain 1)
- ASB5 (ankyrin repeat and SOCS box containing 5)
- ATF4 (activating transcription factor 4)
- ATP5F1A (ATP synthase F1 subunit alpha)
- BAG3 (BAG cochaperone 3)
- CA3 (carbonic anhydrase 3)
- CCNG1 (cyclin G1)
- CDC34 (cell division cycle 34, ubiqiutin conjugating enzyme)
- COX5A (cytochrome c oxidase subunit 5A)
- COX7A1 (cytochrome c oxidase subunit 7A1)
- CRYAB (crystallin alpha B)
- CSDE1 (cold shock domain containing E1)
- DES (desmin)
- DNAJA4 (DnaJ heat shock protein family (Hsp40) member A4)
- EEF1B2 (eukaryotic translation elongation factor 1 beta 2)
- EIF1 (eukaryotic translation initiation factor 1)
- EIF3H (eukaryotic translation initiation factor 3 subunit H)
- EIF4A2 (eukaryotic translation initiation factor 4A2)
- F1STV2_PIG
- FLNC (filamin C)
- FTL (ferritin light chain)
- FXR1 (FMR1 autosomal homolog 1)
- FXYD7 (FXYD domain containing ion transport regulator 7)
- GYG1 (glycogenin 1)
- HSPB8 (heat shock protein family B (small) member 8)
- IFRD1 (interferon related developmental regulator 1)
- LMOD2 (leiomodin 2)
- LOC100624650 (large ribosomal subunit protein uL6 pseudogene)
- MORF4L1 (mortality factor 4 like 1)
- MYH7 (myosin heavy chain 7)
- MYL11 (myosin light chain 11)
- MYOM1 (myomesin 1)
- MYOZ1 (myozenin 1)
- MYOZ2 (myozenin 2)
- NEXN (nexilin F-actin binding protein)
- NFE2L1 (NFE2 like bZIP transcription factor 1)
- PCBP1 (poly(rC) binding protein 1)
- PDK4 (pyruvate dehydrogenase kinase 4)
- PDLIM3 (PDZ and LIM domain 3)
- PHYH (phytanoyl-CoA 2-hydroxylase)
- PKIA (cAMP-dependent protein kinase inhibitor alpha)
- PPP1CB (protein phosphatase 1 catalytic subunit beta)
- PTP4A1 (protein tyrosine phosphatase 4A1)
- RACK1 (receptor for activated C kinase 1)
- RPL10A (ribosomal protein L10a)
- RPL12 (ribosomal protein L12)
- RPL19 (ribosomal protein L19)
- RPL34 (ribosomal protein L34)
- RPL4 (ribosomal protein L4)
- RPL5 (ribosomal protein L5)
- RPL6 (ribosomal protein L6)
- RPL8 (ribosomal protein L8)
- RPS12 (ribosomal protein S12)
- RPS24 (ribosomal protein S24)
- RPS5 (ribosomal protein S5)
- RPS6 (ribosomal protein S6)
- SLC25A3 (solute carrier family 25 member 3)
- STAC3 (SH3 and cysteine rich domain 3)
- SUCLG1 (succinate-CoA ligase GDP/ADP-forming subunit alpha)
- SYNM (synemin)
- SYNPO2 (synaptopodin 2)
- TCAP (titin-cap)
- TMOD4 (tropomodulin 4)
- TNNI1 (troponin I1, slow skeletal type)
- TUBA4A (tubulin alpha 4a)
- TXNIP (thioredoxin interacting protein)
- UBB (ubiquitin B)
- UQCR10 (ubiquinol-cytochrome c reductase, complex III subunit X)
- ZNF106 (zinc finger protein 106)

Genes annotated directly: confidence 0, Array | confidence 3, FAANG (13):
ANKRD2, FTH1, KLHL41, MYL2, RPL17-C18orf32, RPL22, RPL27, RPL35, RPL38, RPS11, RPS23, RPS27A, SAR1B

Genes annotated directly: confidence 3, FAANG (40):
CALM3, RPL26, MYOT, COXFA4, RPL11, RPS3A, RPS17, A0A287BQU9_PIG, HSPA9, RPL23, NPM1, RPS28, LOC100524239, CKMT2, SLN, RPL37, CYCS, RPL37A, BTF3, RPLP2, SQSTM1, RPL13, EEF1G, PFDN1, PYGM,
OAZ1, RRAD, S100A1, RPL29, RPS21, RPL30, RPS16, LDHA, I3LTW5_PIG, CSRP3, FAU, RPS29, RPS20, EIF4G2, SERF2

Genes annotated directly: confidence 3, Array | confidence 1, FAANG (7):
- NFAT5 (nuclear factor of activated T cells 5)
- OBSL1 (obscurin like cytoskeletal adaptor 1)
- COL1A2 (collagen type I alpha 2 chain)
- COL6A3 (collagen type VI alpha 3 chain)
- FN1 (fibronectin 1)
- SMYD1 (SET and MYND domain containing 1)
- PPP3CA (protein phosphatase 3 catalytic subunit alpha)

Genes annotated directly: confidence 3, Array (12):
ATG4A, ATP6, ATP8, COX1, COX3, FHL1, LAMP2, MUC13, PDHA1, PGK1, ssc-miR-10a-5p, XIRP2

Identifier: BTO:0001103
Parent terms: is a muscle; part of vertebrate muscular system; part of skeletal system
Child terms with annotated genes: abdominal muscle (8501)
